# protein phosphatase activator activity

Organism: Rattus norvegicus
Source: Gene Ontology annotations
Aspect: molecular function
Evidence codes: IBA biological aspect of ancestor; IEA electronic annotation; ISO sequence orthology

Binds to and increases the activity of a protein phosphatase.

Genes annotated directly (4):
- Ppp2r5a (protein phosphatase 2, regulatory subunit B', alpha): contributes to, IEA; ISO | enables, IBA
- Hsp90ab1 (heat shock protein 90 alpha family class B member 1): enables, ISO
- Ppp1r15a (protein phosphatase 1, regulatory subunit 15A): enables, ISO
- B3gat3 (beta-1,3-glucuronyltransferase 3): enables, ISO

Genes annotated directly: enables, IBA (9):
Ppp2r5b Ppp2r5d Ppp2r5e Ppp4r3a Ppp4r3b Ppp4r3cl1 Ppp4r3cl2 Ppp4r3cl3 Tiprl

Genes annotated directly: enables, IEA; ISO (7):
- Ambra1 (autophagy and beclin 1 regulator 1)
- Calm1 (calmodulin 1)
- Calm2 (calmodulin 2)
- Calm3 (calmodulin 3)
- Gna12 (G protein subunit alpha 12)
- Phactr4 (phosphatase and actin regulator 4)
- Vrk3 (VRK serine/threonine kinase 3)

Further genes annotated to more specific terms (5):
- Cd33 (CD33 molecule)
- Igfbp3 (insulin-like growth factor binding protein 3)
- Ptpa (protein phosphatase 2 phosphatase activator)
- Slc39a10 (solute carrier family 39 member 10)
- Vcan (versican)

Identifier: GO:0072542
Parent terms: is a phosphatase activator activity; is a protein phosphatase regulator activity
Child terms with annotated genes: protein tyrosine phosphatase activator activity (5)
